1-alpha,25-dihydroxyvitamin D3 24-hydroxylase activity
Macaca mulatta, Gene Ontology annotations

Catalysis of the hydroxylation of C-24 of 1-alpha,25-hydroxycholecalciferol (25-hydroxyvitamin D3; calcitriol).

Identifier: GO:0030342
Synonyms: 1,25-(OH)2D3 24-hydroxylase activity; calcitriol 24-hydroxylase activity
Parent terms: is a vitamin D 24-hydroxylase activity
Aspect: molecular function
Evidence codes: IBA biological aspect of ancestor; IEA electronic annotation

Genes annotated directly (1):
- CYP24A1 (cytochrome P450 family 24 subfamily A member 1): enables, IBA; IEA
